tear secretion
Canis lupus familiaris, Gene Ontology annotations

The regulated release of the aqueous layer of the tear film from the lacrimal glands. Tears are the liquid product of a process of lacrimation to clean and lubricate the eyes. Tear fluid contains water, mucin, lipids, lysozyme, lactoferrin, lipocalin, lacritin, immunoglobulins, glucose, urea, sodium, and potassium.

Identifier: GO:0070075
Parent terms: is a body fluid secretion; is a secretion by tissue
Aspect: biological process
Evidence codes: IEA electronic annotation

Genes annotated directly (2):
- FGF10 (fibroblast growth factor 10): involved in, IEA
- PRICKLE1 (prickle planar cell polarity protein 1): involved in, IEA
